# 3-beta-hydroxy-delta5-steroid dehydrogenase activity (GO:0003854)

Organism: Homo sapiens
Source: miEAA, GO Annotations indirect mature

microRNAs (31):
- hsa-miR-665
- hsa-miR-651-3p
- hsa-miR-501-5p
- hsa-miR-4773
- hsa-miR-532-3p
- hsa-miR-6813-5p
- hsa-miR-6749-3p
- hsa-miR-4437
- hsa-miR-940
- hsa-miR-662
- hsa-miR-4722-5p
- hsa-miR-103b
- hsa-miR-6085
- hsa-miR-4729
- hsa-miR-6840-3p
- hsa-miR-500a-5p
- hsa-miR-26b-5p
- hsa-miR-4283
- hsa-miR-4649-3p
- hsa-miR-377-5p
- hsa-miR-492
- hsa-miR-6894-5p
- hsa-miR-6086
- hsa-miR-6808-5p
- hsa-miR-335-5p
- hsa-miR-1827
- hsa-miR-3658
- hsa-miR-1-3p
- hsa-miR-6758-3p
- hsa-miR-6893-5p
- hsa-miR-5696
